GO0006707 cholesterol catabolic process
Mus musculus, miEAA, miRWalk GO mature

microRNAs (1):
- mmu-miR-124-3p
